Hydrophis hardwickii: curated Gene Ontology annotations
Source: UniProt-GOA
Evidence codes: EXP inferred from experiment; ISS sequence or structural similarity

cytoplasm (cellular component, GO:0005737)
- RPL36 (Large ribosomal subunit protein eL36): located in, ISS

extracellular region (cellular component, GO:0005576)
- P68416 (Short neurotoxin 1): located in, EXP PMID:891966
